Transcription factor: SKOR2 (SKI family transcriptional corepressor 2)
Species: Homo sapiens
Database: ChEA3 tissue library, upper GI
Content: genes co-expressed with the factor in samples of this tissue

Co-expressed genes (300):
ZFHX3, SP8, FCGBP, NPY4R, RP11-795J1.2, STUM, GPT, PVRIG2P, NRSN1, FKBP1AP2, GSG1L, FAM47A, HIRAP1, RP11-95J11.1, PRB1, RP11-697N18.2, RBMXL3, REPS2, AC017028.1, KCNA6, SDHDP2, RP11-434H6.2, RP11-47A17.2, RPS3P2, URAD,
MUC2, GAL3ST2, RP11-578F21.6, NXPE1, CES3, ZNF965P, TMEM72, SRD5A3P1, SLC6A7, RXFP4, SPMAP2L, DDI1, RP11-451H23.1, NXPE4, AC024060.1, ELOA2, FOXE3, TYRO3P, DUSP8P2, ZNF511-PRAP1, RP11-382N13.3, BCRP8, ATP2A3, CDC42EP3P1, ALG1L8P,
PCDH8P1, RP11-241M13.2, AC104073.1, CCDC92B, ANKRD30BL, CHAT, PIGR, KB-1247B1.1, UGT1A13P, NEU4, CTC-344H19.6, CHCHD4P4, RP5-998G20.1, RP11-77K12.1, DADB-127H9.10, RP11-823P9.3, WNK2, RP11-613E4.4, RP11-148O7.2, TRBV29OR9-2, SOWAHA, KIR3DS1, RP11-15J10.9, CEACAM16, DISP2,
AC129492.1, OMP, ATOH1, H3-4, LGALS4, RP11-212F11.1, PCK1, RP5-1061H20.3, RP11-7G12.2, YR211F11.2, TMEM238, RP11-43P8.2, MYL6BP1, GRIN1, RP11-172C16.5, RP11-328P23.3, AC092384.1, ITIH3, AC005838.2, DGKQ, PHGR1, ANGPTL8, MTCO3P9, AC018867.1, AGGF1P6,
CDX1, CDX2, RP11-560G2.2, OAZ2, SLC32A1, RP11-62C3.10, AC096649.1, RP11-314N13.10, CTB-25J19.1, ARHGEF10L, PROB1, RP11-172C16.4, GP9, YTHDF1P1, AMN, SPACA4, DGKZP1, RP11-349G13.3, ABCG8, RETNLB, CTD-3222D19.2, WFDC6, HAND1, HTATSF1P2, CDSN,
KCNJ9, MYO1D, MYO7B, CTAGE14P, AIFM3, RP11-440E5.1, NOVA2, RP11-407N17.2, RP11-255H23.5, ANO7, RP11-641C17.1, AJM1, RP11-343B22.2, CA7, PTGDR, RP11-497H16.5, RP11-98J23.1, RP4-659I19.1, RP11-346C16.2, HOXA11, UGT1A9, FOXD2, OR2A13P, MYH14, KLK15,
PRELID1P3, ZZEF1, LEFTY1, PLLP, ACSS2, RP11-141C7.3, ABR, LLGL2, RNF113B, C17orf100, MYO9B, CDHR1, RP11-208G20.3, H2AZP6, RP11-12J10.3, LDHD, PPP2R2DP1, USP35, GULOP, GAK, SBF1P1, RP11-1007J8.1, SLC25A6P3, TPM3P7, TUBAL3,
NRARP, UBE2FP1, TRPM4, EPS8L3, RP4-800G7.3, KCNV2, NOTCH1, SNRNP70, CAPN15, EIF4HP2, RPL35AP30, LA16C-360H6.2, EPPK1, PADI2, RP11-443P15.2, CCNJP2, HMGA1P2, ZIC3, AGGF1P2, AC114812.5, CC2D1A, RAB19, DTX2P1, RP11-780M14.1, RP11-379I19.2,
RP11-476C8.2, LETM1P2, HSD11B2, THEM6, RP5-1166A24.1, SH3GL1P2, RP11-731D1.1, RP11-354B3.1, CTC-398G3.6, ITGB7, ENTPD8, GUSBP8, BICDL2, POU3F3, CTD-2547E10.3, MS4A12, MAB21L2, CLIP2, RP11-424M22.1, CCDC87, VPS51, RP11-357K9.2, RP11-678G14.5, PKD1P1, SACK1E,
ERN2, RP11-807H22.6, TRAJ33, HOXC12, TNRC18, RP11-666F17.2, NEURL1, ATF4P3, IL17RE, BTF3P12, HS3ST4, TFAP2E, DUX4L9, SLC9A2, RP11-160A9.3, AC009299.5, PHB1P5, ITM2C, RP11-110J1.2, RP11-169D4.4, HNRNPUL2-BSCL2, RP11-861L17.2, ZBTB7A, BUB1P1, PCNAP1,
RP11-181D18.4, SDHAP2, RP11-478C6.1, TEP1, NXPE2, MPST, SDHAP1, RABL6, NRBF2P5, CTD-2012J19.1, ZNRF2, SPIRE2, AC133644.3, DDTP1, CTD-2266L18.1, ZAP70, MARK2P8, CFD, ABCC3, NHERF4, CRACR2B, ADCY6, MICAL3, WFDC13, TNFRSF14,
RP11-5A19.5, LRRC26, GOLGA2, CTC-507E2.2, BEST2, LONRF3, MST1R, SATB2, RP11-73M18.11, RP11-80H5.5, ACADS, ARHGEF16, CLDN3, RP11-379K17.9, AC019206.1, ITPKA, HR, SIPA1L3, BAIAP2L2, GAPDHP27, IKBKGP1, CHAD, CYP2C58P, IGLV2-14, SLC34A3
